vitamin B12 deficiency
Mus musculus, Alliance of Genome Resources disease annotations

A vitamin metabolic disorder that results from low blood levels of vitamin B12.

Identifier: DOID:0050731
Synonyms: cobalamin deficiency; hypocobalaminemia; vitamin B12 deficiencies
Parent terms: is a vitamin metabolic disorder; is a Vitamin B Deficiency
Child terms with annotated genes: methylmalonic aciduria and homocystinuria type cblC (3); congenital intrinsic factor deficiency (1); transcobalamin II deficiency (1); pernicious anemia (1)
Evidence codes: IEA electronic annotation

Associated genes (11):
- Fut2 (fucosyltransferase 2): implicated via orthology, IEA based on FUT2 (Hsa)
- Gpx3 (glutathione peroxidase 3): marker via orthology, IEA based on GPX3 (Hsa)
- Pon1 (paraoxonase 1): marker via orthology, IEA based on PON1 (Hsa)
- Tcn2 (transcobalamin 2): implicated via orthology, IEA based on tcn2 (Dre)
- Mtr (5-methyltetrahydrofolate-homocysteine methyltransferase): marker via orthology, IEA based on Mtr (Rno)
- Cfl1 (cofilin 1, non-muscle): marker via orthology, IEA based on Cfl1 (Rno)
- Calr (calreticulin): marker via orthology, IEA based on Calr (Rno)
- Cbs (cystathionine beta-synthase): marker via orthology, IEA based on Cbs (Rno)
- Abcd4 (ATP-binding cassette, sub-family D member 4): implicated via orthology, IEA based on abcd4 (Dre)
- Cd40lg (CD40 ligand): implicated via orthology, IEA based on Cd40lg (Rno)
- Fut2b (fucosyltransferase 2B): implicated via orthology, IEA based on FUT2 (Hsa)

Further genes annotated to more specific terms (4):
- Prdx1 (peroxiredoxin 1)
- Mmachc (methylmalonic aciduria cblC type, with homocystinuria)
- Cblif (cobalamin binding intrinsic factor)
- Thap11 (THAP domain containing 11)
